GO0043204 perikaryon
Homo sapiens, miEAA, miRWalk GO mature

microRNAs (53):
- hsa-let-7f-5p
- hsa-miR-1-3p
- hsa-miR-101-3p
- hsa-miR-1180-3p
- hsa-miR-1226-3p
- hsa-miR-124-3p
- hsa-miR-125a-5p
- hsa-miR-125b-5p
- hsa-miR-1260b
- hsa-miR-128-3p
- hsa-miR-132-3p
- hsa-miR-148b-3p
- hsa-miR-155-5p
- hsa-miR-16-5p
- hsa-miR-17-5p
- hsa-miR-181a-5p
- hsa-miR-181b-5p
- hsa-miR-183-5p
- hsa-miR-186-5p
- hsa-miR-18a-5p
- hsa-miR-192-5p
- hsa-miR-196a-5p
- hsa-miR-196b-5p
- hsa-miR-21-5p
- hsa-miR-215-5p
- hsa-miR-218-5p
- hsa-miR-222-3p
- hsa-miR-23b-3p
- hsa-miR-24-3p
- hsa-miR-25-3p
- hsa-miR-26b-5p
- hsa-miR-296-3p
- hsa-miR-29b-3p
- hsa-miR-30c-2-3p
- hsa-miR-30c-5p
- hsa-miR-30d-5p
- hsa-miR-324-3p
- hsa-miR-324-5p
- hsa-miR-335-5p
- hsa-miR-34a-5p
- hsa-miR-424-5p
- hsa-miR-455-3p
- hsa-miR-484
- hsa-miR-497-5p
- hsa-miR-7-5p
- hsa-miR-744-3p
- hsa-miR-744-5p
- hsa-miR-769-5p
- hsa-miR-877-5p
- hsa-miR-9-5p
- hsa-miR-92a-3p
- hsa-miR-93-3p
- hsa-miR-99b-5p
